# GO0006368 transcription elongation from rna polymerase ii promoter

Organism: Mus musculus
Source: miEAA, miRWalk GO mature

microRNAs (3):
mmu-miR-17-5p, mmu-miR-149-5p, mmu-miR-297a-5p
